Organism: Homo sapiens
Source: Harmonizome dataset CCLE Cell Line Gene Mutation Profiles
Set type: cell line
Association: gene-cell line associations by mutation of gene in cell line
Measurement: gene mutation by hybrid capture sequencing

Genes (77):
- AAK1 (AP2 associated kinase 1)
- ACACA (acetyl-CoA carboxylase alpha)
- ADAM28 (ADAM metallopeptidase domain 28)
- ADAM32 (ADAM metallopeptidase domain 32)
- ADGRG4 (adhesion G protein-coupled receptor G4)
- AKAP12 (A-kinase anchoring protein 12)
- AKAP9 (A-kinase anchoring protein 9)
- ALPK2 (alpha kinase 2)
- ALS2 (alsin Rho guanine nucleotide exchange factor ALS2)
- ANKK1 (ankyrin repeat and kinase domain containing 1)
- AURKC (aurora kinase C)
- BMP4 (bone morphogenetic protein 4)
- CACNB2 (calcium voltage-gated channel auxiliary subunit beta 2)
- CDH1 (cadherin 1)
- CEP43 (centrosomal protein 43)
- CHD1 (chromodomain helicase DNA binding protein 1)
- CHIC2 (cysteine rich hydrophobic domain 2)
- CLTCL1 (clathrin heavy chain like 1)
- CNTRL (centriolin)
- CSMD3 (CUB and Sushi multiple domains 3)
- DACH1 (dachshund family transcription factor 1)
- DDR2 (discoidin domain receptor tyrosine kinase 2)
- DGKB (diacylglycerol kinase beta)
- EDN1 (endothelin 1)
- EPHA6 (EPH receptor A6)
- EPHB6 (EPH receptor B6)
- ERCC6 (ERCC excision repair 6, chromatin remodeling factor)
- ETV1 (ETS variant transcription factor 1)
- FBN2 (fibrillin 2)
- FGFR2 (fibroblast growth factor receptor 2)
- FLI1 (Fli-1 proto-oncogene, ETS transcription factor)
- FMN2 (formin 2)
- FN1 (fibronectin 1)
- GMPS (guanosine monophosphate synthase)
- GRIA3 (glutamate ionotropic receptor AMPA type subunit 3)
- GUCY1A2 (guanylate cyclase 1 soluble subunit alpha 2)
- HDAC4 (histone deacetylase 4)
- HIF1A (hypoxia inducible factor 1 subunit alpha)
- HNF1A (HNF1 homeobox A)
- HSPA1B (heat shock protein family A (Hsp70) member 1B)
- ILK (integrin linked kinase)
- ITPR2 (inositol 1,4,5-trisphosphate receptor type 2)
- KAT6B (lysine acetyltransferase 6B)
- LZTR1 (leucine zipper like post translational regulator 1)
- MAML2 (mastermind like transcriptional coactivator 2)
- MAML3 (mastermind like transcriptional coactivator 3)
- MAP2K1 (mitogen-activated protein kinase kinase 1)
- MAP3K1 (mitogen-activated protein kinase kinase kinase 1)
- MECOM (MDS1 and EVI1 complex locus)
- MLH1 (mutL homolog 1)
- NCAM1 (neural cell adhesion molecule 1)
- NEK3 (NIMA related kinase 3)
- NFIA (nuclear factor I A)
- NPR1 (natriuretic peptide receptor 1)
- NR1H2 (nuclear receptor subfamily 1 group H member 2)
- NUMA1 (nuclear mitotic apparatus protein 1)
- PAX3 (paired box 3)
- PGR (progesterone receptor)
- PHKG2 (phosphorylase kinase catalytic subunit gamma 2)
- PIK3CA (phosphatidylinositol-4,5-bisphosphate 3-kinase catalytic subunit alpha)
- PREX2 (phosphatidylinositol-3,4,5-trisphosphate dependent Rac exchange factor 2)
- PRKCQ (protein kinase C theta)
- PRKDC (protein kinase, DNA-activated, catalytic subunit)
- PTPN11 (protein tyrosine phosphatase non-receptor type 11)
- RBM15 (RNA binding motif protein 15)
- ROS1 (ROS proto-oncogene 1, receptor tyrosine kinase)
- RPS6 (ribosomal protein S6)
- SLCO4A1 (solute carrier organic anion transporter family member 4A1)
- SP140 (SP140 nuclear body protein)
- STAT5A (signal transducer and activator of transcription 5A)
- TEC (tec protein tyrosine kinase)
- TLN1 (talin 1)
- TP53 (tumor protein p53)
- TPM3 (tropomyosin 3)
- TRIM37 (tripartite motif containing 37)
- VEGFC (vascular endothelial growth factor C)
- ZNF423 (zinc finger protein 423)

Gene list: EFM19
